Yersinia pestis Nepal516: curated Gene Ontology annotations
Source: UniProt-GOA
Evidence codes: ISS sequence or structural similarity

magnesium ion binding (molecular function, GO:0000287)
- cof (HMP-PP phosphatase): enables, ISS

phosphatase activity (molecular function, GO:0016791)
- cof: enables, ISS

protein homodimerization activity (molecular function, GO:0042803)
- hemF (Oxygen-dependent coproporphyrinogen-III oxidase): enables, ISS

protoporphyrin ferrochelatase activity (molecular function, GO:0004325)
- efeB (Deferrochelatase): enables, ISS

ribonucleoside triphosphate phosphatase activity (molecular function, GO:0017111)
- YPN_0325 (Inosine/xanthosine triphosphatase): enables, ISS

tRNA (cytidine(32)-2'-O-ribose)-methyltransferase activity (molecular function, GO:0106339)
- trmJ (tRNA (cytidine/uridine-2'-O-)-methyltransferase TrmJ): enables, ISS

tRNA (cytidine(32)/uridine(32)-2'-O-ribose)-methyltransferase activity (molecular function, GO:0160206)
- trmJ: enables, ISS

cytoplasm (cellular component, GO:0005737)
- trmJ: located in, ISS

periplasmic space (cellular component, GO:0042597)
- ugpB (sn-glycerol-3-phosphate-binding periplasmic protein UgpB): located in, ISS

plasma membrane (cellular component, GO:0005886)
- lsrA (Autoinducer 2 import ATP-binding protein LsrA): located in, ISS
- ugpE (sn-glycerol-3-phosphate transport system permease protein UgpE): located in, ISS
- ugpA (sn-glycerol-3-phosphate transport system permease protein UgpA): located in, ISS
